Organism: Homo sapiens
Source: Rat Genome Database disease ontology annotations
Further genes annotated only to more specific terms: 2424
Evidence codes: EXP inferred from experiment; IAGP association of genotype and phenotype; IDA direct assay; IEP expression pattern; IMP mutant phenotype; ISO sequence orthology; ISS sequence or structural similarity

Genes annotated directly (63):
- APLP2 (amyloid beta precursor like protein 2): ISO PMID:12372026
- AIMP1 (aminoacyl tRNA synthetase complex interacting multifunctional protein 1): ISO PMID:12429238
- CEBPB (CCAAT enhancer binding protein beta): ISO PMID:27769255
- HMOX1 (heme oxygenase 1): EXP from CTD PMID:10942521
- NQO1 (NAD(P)H quinone dehydrogenase 1): treatment, ISO PMID:28620296
- PSEN1 (presenilin 1): EXP from CTD PMID:23541064
- APOD (apolipoprotein D): EXP from CTD PMID:18458334
- TTC19 (tetratricopeptide repeat domain 19): EXP from CTD PMID:21278747
- IREB2 (iron responsive element binding protein 2): ISO PMID:18685102
- GSTM2 (glutathione S-transferase mu 2): EXP from CTD PMID:15964507
- ATG7 (autophagy related 7): ISO PMID:26208597
- CAT (catalase): treatment, ISO PMID:26208597
- GC (GC vitamin D binding protein): IEP PMID:19000909
- TARDBP (TAR DNA binding protein): EXP from CTD PMID:33479441
- ATXN1 (ataxin 1): EXP from CTD PMID:28182653
- NGFR (nerve growth factor receptor): EXP from CTD PMID:12097334
- NR1H2 (nuclear receptor subfamily 1 group H member 2): ISO PMID:20467332
- HSPA4 (heat shock protein family A (Hsp70) member 4): ISO PMID:18601936
- SNCA (synuclein alpha): EXP from CTD PMID:17296847
- DCTN1 (dynactin subunit 1): ISO PMID:18364389
- SIRT1 (sirtuin 1): EXP from CTD PMID:17581637
- NGF (nerve growth factor): EXP from CTD PMID:24244623
- PANK2 (pantothenate kinase 2): EXP from CTD PMID:16450344
- VIM (vimentin): EXP from CTD PMID:16831193
- CLEC16A (C-type lectin domain containing 16A): ISS from MouseDO
- RGN (regucalcin): ISO PMID:19437547
- IDO1 (indoleamine 2,3-dioxygenase 1): EXP from CTD PMID:16365156
- CRYAB (crystallin alpha B): EXP from CTD PMID:15964507
- FUS (FUS DNA/RNA binding protein): IAGP PMID:21908872
- GSTM4 (glutathione S-transferase mu 4): EXP from CTD PMID:15964507
- FTL (ferritin light chain): IAGP PMID:15099026; IMP PMID:19519778; ISO from CTD PMID:15964507; 1 more
- APP (amyloid beta precursor protein): EXP from CTD PMID:16122394
- SERPINA1 (serpin family A member 1): EXP from CTD PMID:17659342
- GPX3 (glutathione peroxidase 3): EXP from CTD PMID:15964507
- ADNP (activity dependent neuroprotector homeobox): ISO PMID:10037502
- SOD2 (superoxide dismutase 2): EXP from CTD PMID:10942521
- EPO (erythropoietin): EXP from CTD PMID:15816862 | susceptibility, IDA PMID:16339796
- GSTO1 (glutathione S-transferase omega 1): EXP from CTD PMID:15964507
- GOT2 (glutamic-oxaloacetic transaminase 2): ISO PMID:26631339
- MRI1 (methylthioribose-1-phosphate isomerase 1): IAGP from ClinVar PMID:25741868
- KYNU (kynureninase): EXP from CTD PMID:16365156
- GM2A (ganglioside GM2 activator): IAGP from ClinVar PMID:25558065
- GSTM5 (glutathione S-transferase mu 5): EXP from CTD PMID:15964507
- MGST1 (microsomal glutathione S-transferase 1): EXP from CTD PMID:15964507
- C3 (complement C3): ISO PMID:27769255
- IL6 (interleukin 6): EXP from CTD PMID:12836160
- LRRK2 (leucine rich repeat kinase 2): ISO PMID:24927544
- ITPR1 (inositol 1,4,5-trisphosphate receptor type 1): onset, ISO PMID:20219645
- TBCD (tubulin folding cofactor D): EXP from CTD PMID:27666370
- SPTAN1 (spectrin alpha, non-erythrocytic 1): EXP from CTD PMID:25015659
- MAPT (microtubule associated protein tau): EXP from CTD PMID:9789048
- GDNF (glial cell derived neurotrophic factor): EXP from CTD PMID:11592846
- PKD2 (polycystin 2, transient receptor potential cation channel): EXP from CTD PMID:25013951
- HCRT (hypocretin neuropeptide precursor): EXP from CTD PMID:23246865
- FTH1 (ferritin heavy chain 1): EXP from CTD PMID:15964507
- HPDL (4-hydroxyphenylpyruvate dioxygenase like): ISS from MouseDO
- PDE8B (phosphodiesterase 8B): EXP from CTD PMID:20085714
- SELENOP (selenoprotein P): EXP from CTD PMID:15964507
- GSR (glutathione-disulfide reductase): EXP from CTD PMID:15964507
- GRIA3 (glutamate ionotropic receptor AMPA type subunit 3): IAGP from ClinVar PMID:25741868
- PLA2G6 (phospholipase A2 group VI): ISO PMID:24919816
- AGPAT3 (1-acylglycerol-3-phosphate O-acyltransferase 3): EXP from CTD PMID:15964507
- GSTM1 (glutathione S-transferase mu 1): EXP from CTD PMID:15964507

Disease: neurodegenerative disease
A central nervous system disease that results in the progressive deterioration of function or structure of neurons.
Identifier: DOID:1289
Synonyms: central nervous system degenerative diseases; degenerative disease; Degenerative Neurologic Disease; degenerative neurologic diseases; Degenerative Neurologic Disorder; degenerative neurologic disorders
Parent terms: is a central nervous system disease; is a nervous system disease
Child terms with annotated genes: aceruloplasminemia (2); synucleinopathy (311); hereditary ataxia (331); pontocerebellar hypoplasia (28); stress-induced childhood-onset neurodegeneration with variable ataxia and seizures (1); childhood-onset neurodegeneration with brain atrophy (1); early-childhood-onset neurodegeneration with retinitis pigmentosa, sensorineural hearing loss, and demyelinating peripheral neuropathy (1); X-linked female-restricted neurodegenerative disorder with Parkinsonism and cognitive impairment (1); PEHO syndrome (3); neuronal intranuclear inclusion disease (2); neurodevelopmental disorder with regression, abnormal movements, loss of speech, and seizures (1); neurodegeneration with ataxia, dystonia, and gaze palsy, childhood-onset (2); agenesis of the corpus callosum with peripheral neuropathy (2); Huntington's disease-like 2 (1); neurodegeneration with brain iron accumulation (22); secondary Parkinson disease (18); olivopontocerebellar atrophy (21); motor neuron disease (326); demyelinating disease (381); multiple system atrophy (37); prion disease (53); tauopathy (489); Childhood-Onset Neurodegeneration with Cerebellar Atrophy (1); NEURODEGENERATION, CHILDHOOD-ONSET, WITH PROGRESSIVE MICROCEPHALY (1); NEURODEGENERATION, INFANTILE-ONSET, BIOTIN-RESPONSIVE (1); Nervous System Heredodegenerative Disorders (1214); Childhood-onset Neurodegeneration with Ataxia, Tremor, Optic Atrophy, and Cognitive Decline (1); LEUKOENCEPHALOPATHY, DEVELOPMENTAL DELAY, AND EPISODIC NEUROLOGIC REGRESSION SYNDROME (1); Nervous System Paraneoplastic Syndromes (24); TDP-43 Proteinopathies (273); NEURODEGENERATION, CHILDHOOD-ONSET, WITH CEREBELLAR ATAXIA AND COGNITIVE DECLINE (1); Idiopathic Basal Ganglia Calcification 6 (1); BRAIN ABNORMALITIES, NEURODEGENERATION, AND DYSOSTEOSCLEROSIS (1); SEIZURES, EARLY-ONSET, WITH NEURODEGENERATION AND BRAIN CALCIFICATIONS (1); Subacute Combined Degeneration (2); Recurrent Metabolic Crises with Variable Encephalomyopathic Features and Neurologic Regression (2); Idiopathic Basal Ganglia Calcification 7 (1); Idiopathic Basal Ganglia Calcification 1 (8); Neurodegeneration with Ataxia and Late-Onset Optic Atrophy (1); NEURODEGENERATION, CHILDHOOD-ONSET, WITH MULTISYSTEM INVOLVEMENT DUE TO MITOCHONDRIAL DYSFUNCTION (1); NEURODEGENERATION AND SEIZURES DUE TO COPPER TRANSPORT DEFECT (1); FINCA Syndrome (1); NEURODEGENERATION WITH DEVELOPMENTAL DELAY, EARLY RESPIRATORY FAILURE, MYOCLONIC SEIZURES, AND BRAIN ABNORMALITIES (1); NEURODEGENERATION, EARLY-ONSET, WITH CHOREOATHETOID MOVEMENTS AND MICROCYTIC ANEMIA (1); NEURODEGENERATION, INFANTILE-ONSET, WITH OPTIC ATROPHY AND BRAIN ABNORMALITIES (1); primary cerebellar degeneration (347); eye degenerative disease (594)
